DNA deamination
Homo sapiens, Harmonizome dataset GO Biological Process Annotations 2025

The removal of an amino group from a nucleotide base in DNA. An example is the deamination of cytosine to produce uracil. (Gene Ontology, GO_0045006)

Link: http://amigo.geneontology.org/amigo/term/GO:0045006
Set type: biological process
Association: gene-biological process associations from curated gene annotations
Measurement: association by literature curation

Genes (13):
AICDA, APOBEC3A_B, APOBEC3B, APOBEC3C, APOBEC3D, APOBEC3F, APOBEC3G, APOBEC3H, CDADC1, EXOSC3, EXOSC4, EXOSC5, EXOSC6
